# Malignant teratoma of ovary

Organism: Homo sapiens
Source: Orphanet rare diseases and associated genes

A rare ovarian germ cell tumor characterized by a unilateral large adnexal mass containing variable amounts of immature embryonal-type tissues (mostly in the form of neuroectodermal tubules and rosettes, sometimes with a component of cellular mitotically active glia), admixed with ectodermal and endodermal elements with varying degrees of maturation. Patients typically present in their first three decades of life with signs and symptoms related to mass effect. The tumor is often associated with the occurrence of innumerable miliary nodules of mature glia in the peritoneum (gliomatosis peritonei) and abdominal lymph nodes.

Associated genes (1):
- BMP15 (bone morphogenetic protein 15): major susceptibility factor, PMID:38427603

Identifier: ORPHA:398987
Parent terms: is a Malignant non-epithelial tumor of ovary; is a Pediatric gynecological cancer
